# PD081601

Organism: Homo sapiens
Source: Probes & Drugs

Targets (4):
- CCR3 (C-C motif chemokine receptor 3): biochemical pActivity 8.7
- SLC6A2 (solute carrier family 6 member 2): biochemical pActivity 5.38
- SLC6A3 (solute carrier family 6 member 3): biochemical pActivity 6.12
- SLC6A4 (solute carrier family 6 member 4): biochemical pActivity 6.53
